# Aplasia/Hypoplasia involving bones of the thorax

Organism: Homo sapiens
Source: Human Phenotype Ontology gene annotations

Genes with this phenotype in their diseases (2):
- CSPP1 (centrosome and spindle pole associated protein 1): Joubert syndrome with Jeune asphyxiating thoracic dystrophy (ORPHA:397715, occasional)
- KIAA0586 (KIAA0586): Joubert syndrome with Jeune asphyxiating thoracic dystrophy (ORPHA:397715, occasional)

Further genes annotated to more specific terms (195):
ACTB ALDH1A2 ALG12 ALPL ALX4 ARID1B ATP6V1B2 ATP7A ATR B3GALT6 B3GAT3 B4GALT7 B4GAT1 BCOR BGN BMP2 BMPER BMPR1A BUB1B C2CD3 CASZ1 CBFB CCDC22 CDC42BPB CDC45
CDC6 CDT1 CEP120 CEP152 CHD4 CHD6 CHST3 COL11A1 COL11A2 COL2A1 CPAP CPLANE1 CTSK CUL7 DCHS1 DDR2 DDRGK1 DHCR24 DLK1 DMRT2 DNMT3A DONSON DPYSL5 DYM DYNC2H1
DYNC2I1 DYNC2I2 DYNC2LI1 DYNLT2B EFNB1 ERMARD EVC EVC2 EZH2 FAT4 FBN1 FBXL3 FGF4 FGFR1 FGFR2 FGFR3 FIG4 FLI1 FLNA FLNB FLVCR1 FRA10AC1 FRAS1 FUZ GABRD
GMNN GNPTAB GPC3 GPX4 GSC HDAC6 HES7 HNRNPR HOXD13 HSPG2 IDUA IFT122 IFT140 IFT172 IFT43 IFT80 IFT81 IHH INPPL1 INTU KCNAB2 KMT2A KYNU LAMA5 LBR
LEMD2 LMNA LMX1B LRP2 LUZP1 MEG3 MMP23B MSX2 MYF5 NAA10 NALCN NEK1 NFASC NFIX NIPBL NKX3-2 NOG NSDHL NUP88 ORC1 ORC4 ORC6 PAICS PAM16 PCGF2
PCNT PDPN PIGL PLCB3 POR PORCN PRDM16 PRIM1 PRKCZ PSMB8 PTCH1 PTDSS1 PTEN PTH1R PTPN11 PUF60 RBM10 RERE RIPK4 RNU12 RNU4-2 RNU4ATAC ROR2 RPS19 RRAS2
RSPO2 RTL1 RUNX2 SALL4 SCARF2 SCUBE3 SETBP1 SF3B4 SIX6 SKI SLC26A2 SLC35D1 SLC6A1 SLC6A11 SMO SNRPB SOX2 SOX9 SPEN SRCAP TAPT1 TBC1D24 TBCK TBX15 TBX3
TBX4 TBX5 TBX6 TOR1A TRIP11 TRPV4 TRPV6 TWIST1 UBA1 UBE4B VAC14 VANGL1 VPS35L WASHC5 WDR35 WNK3 WNT3 WNT7A XYLT1 ZMPSTE24

Identifier: HP:0006711
Synonyms: Absent/small outermost thorax bone; Absent/underdeveloped thorax bone
Parent terms: is a Abnormal thorax morphology; is a Aplasia/hypoplasia affecting bones of the axial skeleton
Child terms with annotated genes: Aplasia/Hypoplasia of the clavicles (55); Aplasia/Hypoplasia of the ribs (139); Aplasia/Hypoplasia of the scapulae (31); Aplasia/Hypoplasia of the sternum (20)
